Organism: Homo sapiens
Source: Enrichr library Virus-Host PPI P-HIPSTer 2020
Set type: human proteins that interact, or are predicted to interact, with a virus or viral protein
Resource: http://phipster.org/

Genes (15):
- HLA-DMA (major histocompatibility complex, class II, DM alpha)
- VARS1 (valyl-tRNA synthetase 1)
- FN1 (fibronectin 1)
- STAT1 (signal transducer and activator of transcription 1)
- RBL2 (RB transcriptional corepressor like 2)
- RBL1 (RB transcriptional corepressor like 1)
- ESR1 (estrogen receptor 1)
- RB1 (RB transcriptional corepressor 1)
- SRC (SRC proto-oncogene, non-receptor tyrosine kinase)
- ADRB2 (adrenoceptor beta 2)
- GRB2 (growth factor receptor bound protein 2)
- MCM2 (minichromosome maintenance complex component 2)
- STAT3 (signal transducer and activator of transcription 3)
- ARHGEF4 (Rho guanine nucleotide exchange factor 4)
- BAG3 (BAG cochaperone 3)

Set: Human papillomavirus type 84 putative transforming protein E7 (gene: E7)
